GO term: positive regulation of retinoic acid receptor signaling pathway
Species: Rattus norvegicus
Database: Gene Ontology annotations
Description: Any process that activates or increases the frequency, rate or extent of retinoic acid receptor signaling pathway activity.
Identifier: GO:0048386
Synonyms: positive regulation of RAR signaling pathway; positive regulation of retinoic acid receptor signalling pathway; up regulation of retinoic acid receptor signaling pathway; up-regulation of retinoic acid receptor signaling pathway; upregulation of retinoic acid receptor signaling pathway
Parent terms: is a regulation of retinoic acid receptor signaling pathway; is a positive regulation of intracellular signal transduction
Regulates: positively regulates retinoic acid receptor signaling pathway
Aspect: biological process
Evidence codes: IEA electronic annotation; ISO sequence orthology

Genes annotated directly (5):
- Nr2c1 (nuclear receptor subfamily 2, group C, member 1): involved in, ISO
- Klf2 (KLF transcription factor 2): involved in, IEA; ISO
- Trim16 (tripartite motif-containing 16): involved in, ISO
- Ctbp2 (C-terminal binding protein 2): acts upstream of or within, ISO | involved in, IEA
- Asxl1 (ASXL transcriptional regulator 1): involved in, ISO
